Organism: Homo sapiens
Source: Harmonizome dataset GeneRIF Biological Term Annotations
Set type: biological term
Association: gene-biological term associations from literature-supported statements describing functions of genes
Measurement: association by literature curation

Genes (295):
ABCB1, ABL1, ACE, ACHE, ADORA2A, AFDN, AFF2, AGER, AKT1, ALB, ALDH1A1, AMIGO2, ANG, APCS, APEX1, APOA1, APOE, APP, ASCL1, ASIC2, ATF4, ATG5, ATP13A2, ATXN2, ATXN3,
ATXN8, ATXN8OS, BCHE, BCL2, BCL2L1, BDNF, BMAL1, BST1, C3, C9orf72, CACNA1C, CALB1, CAPN1, CAST, CCDC62, CCK, CCKAR, CCKBR, CCL2, CCL3, CCL5, CD14, CD200, CD200R1, CDK5R1,
CDKN2A, CDNF, CFH, CHMP2B, CHRNA3, CHRNA5, CHRNB3, CHRNB4, CLOCK, CLU, CNR1, COMT, CP, CR1, CRP, CTSL, CXCL8, CYP1A1, CYP2D6, CYP2E1, DAPK1, DBH, DDC, DRD2, DRD3,
DRD4, E2F1, EIF4G1, ELAVL4, EN1, EN2, ENDOG, EPHX1, EPHX2, ERBB2, ESR1, ESR2, F2, FADD, FAS, FBXO7, FGB, FGF20, FGG, FMR1, FTMT, FUS, GAD1, GAD2, GAK,
GBA1, GCH1, GDNF, GFAP, GH1, GIGYF2, GLA, GLUD2, GPR37, GPX1, GRIN2A, GRIN2B, GRK5, GRM5, GRN, GSK3B, GSTM1, GSTP1, GSTT1, HCRT, HFE, HLA-DQA2, HLA-DRA, HLA-DRB1, HMOX1,
HMOX2, HNMT, HP, HRH3, HRH4, HSP90AB2P, HSPA4, HSPA8, HSPA9, HTR1A, HTR2A, HTR6, HTRA2, IFNG, IGF1, IGF2, IL13RA1, IL1A, IL1B, IL6, INS, LAMP2, LINGO1, LINGO2, LMX1A,
LMX1B, LPO, LRP8, LRRK1, LRRK2, LY6E, MAOA, MAOB, MAPT, MCCC1, MEF2C, MEF2D, MIR133B, MIR205, MIR433, MIR7-1, MIR7-2, MIR7-3, MMP9, MT-ND1, MT-ND2, MT-ND5, MTHFR, MTIF3, MTR,
MTRR, NAT2, NDFIP1, NDUFA1, NDUFV2, NEDD9, NEFL, NFE2L2, NFKB1, NOD2, NPTX2, NPY, NQO1, NQO2, NR1H2, NR4A2, NRG1, NTRK2, OGG1, OTX2, P2RX7, PACRG, PARK12, PARK16, PARK3,
PARK7, PARL, PARP1, PAWR, PDYN, PER1, PHACTR2, PICALM, PINK1, PITX3, PLA2G6, PLXNA4, PMEL, POLG, PON1, PON2, PPARGC1A, PPHLN1, PRDX2, PRDX3, PRDX5, PRKN, PSMB4, PSMC1, PSMC4,
PTEN, PTGS2, PTX3, PVALB, RAB29, RET, RIT2, RNF11, RNF41, RPS15, RTN3, S100B, SCARB2, SEMA5A, SERPINA1, SIRT2, SIRT5, SKP1, SLC11A2, SLC18A2, SLC19A1, SLC1A2, SLC2A9, SLC41A1, SLC6A3,
SLC6A4, SNCA, SNCAIP, SNCB, SOD1, SPP1, SPR, SRF, SST, STH, STX6, SYT11, TARDBP, TBP, TF, TFAM, TFR2, TFRC, TGM2, TH, TIMP1, TNF, TNFRSF1A, TOMM40, TP53,
TRAF6, TREM2, TSC2, TTR, UCHL1, UCP2, UGT1A9, VCP, VDAC1, VDR, VEGFA, VPS26A, VPS29, VPS35, VPS41, WWOX, XIAP, XRCC1, XRCC3, YWHAZ

Set: parkinsons
A progressive, degenerative neurologic disease characterized by a TREMOR that is maximal at rest, retropulsion (i.e. a tendency to fall backwards), rigidity, stooped posture, slowness of voluntary movements, and a masklike facial expression. Pathologic features include loss of melanin containing neurons in the substantia nigra and other pigmented nuclei of the brainstem. LEWY BODIES are present in the substantia nigra and locus coeruleus but may also be found in a related condition (LEWY BODY DISEASE, DIFFUSE) characterized by dementia in combination with varying degrees of parkinsonism. (Adams et al., Principles of Neurology, 6th ed, p1059, pp1067-75). A neurodegenerative disease that results_from degeneration of the central nervous system that often impairs the sufferer's motor skills, speech, and other functions. (Experimental Factor Ontology, EFO_0002508)
